natural killer cell mediated immunity
Macaca mulatta, Gene Ontology annotations

The promotion of an immune response by natural killer cells through direct recognition of target cells or through the release of cytokines.

Identifier: GO:0002228
Synonyms: NK cell mediated immunity
Parent terms: is a lymphocyte mediated immunity; is a innate immune response
Child terms with annotated genes: natural killer cell mediated cytotoxicity (29)
Aspect: biological process
Evidence codes: IBA biological aspect of ancestor; IEA electronic annotation

Genes annotated directly (4):
- KLRD1 (killer cell lectin like receptor D1): involved in, IBA; IEA
- F6S178: involved in, IBA
- KLRC1 (killer cell lectin like receptor C1): involved in, IBA
- KLRC2 (killer cell lectin like receptor C2): involved in, IBA

Further genes annotated to more specific terms (29):
LOC106998081 CORO1A A0A5F7Z919 GRB2 LOC694076 GZMB LOC694466 NKG7 LOC694600 CD226 KIF5B FCGR3 HCST NECTIN2 H9H333 LOC694341 CD2 LOC714190 NXPE3 PIK3CB KLRK1 PLEKHM2 PVR LYST CEBPG
VAV1 PIK3R1 LOC694135 VAMP7
